Set: Genes with Mutations in Cancer Metabolic Reprogramming
Species: Homo sapiens
Database: Enrichr library Elsevier Pathway Collection
Set type: genes taking part in a curated pathway
Resource: http://www.transgene.ru/disease-pathways/

Genes (19):
- TP53 (tumor protein p53)
- PHGDH (phosphoglycerate dehydrogenase)
- VHL (von Hippel-Lindau tumor suppressor)
- RELA (RELA proto-oncogene, NF-kB subunit)
- EGFR (epidermal growth factor receptor)
- MYC (MYC proto-oncogene, bHLH transcription factor)
- TSC1 (TSC complex subunit 1)
- STK11 (serine/threonine kinase 11)
- NF1 (neurofibromin 1)
- PTEN (phosphatase and tensin homolog)
- RB1 (RB transcriptional corepressor 1)
- HRAS (HRas proto-oncogene, GTPase)
- TSC2 (TSC complex subunit 2)
- KRAS (KRas proto-oncogene, GTPase)
- CTNNB1 (catenin beta 1)
- MPC1 (mitochondrial pyruvate carrier 1)
- PIK3CA (phosphatidylinositol-4,5-bisphosphate 3-kinase catalytic subunit alpha)
- NRAS (NRAS proto-oncogene, GTPase)
- AKT1 (AKT serine/threonine kinase 1)
